Organism: Xenopus laevis
Source: Alliance of Genome Resources disease annotations
Evidence codes: IEA electronic annotation

Associated genes (2):
- zmpste24.S (zinc metallopeptidase STE24 S homeolog): implicated via orthology, IEA based on ZMPSTE24 (Hsa)
- zmpste24.L (zinc metallopeptidase STE24 L homeolog): implicated via orthology, IEA based on ZMPSTE24 (Hsa)

Disease: restrictive dermopathy 1
A restrictive dermopathy that has material basis in homozygous or compound heterozygous mutation in the ZMPSTE24 gene on chromosome 1p34.
Identifier: DOID:0070369
Synonyms: lethal restrictive dermopathy 1; RSDM1
Parent terms: is a autosomal recessive disease; is a restrictive dermopathy
